Organism: Saccharomyces cerevisiae S288C
Source: Saccharomyces Genome Database phenotype annotations

Genes whose perturbation gives this phenotype (1):
- SNO1 (putative pyridoxal 5'-phosphate synthase): null, classical genetics, small growth defect in the presence of thiamine, corrected by the addition of pyridoxine PMID:30498136

Phenotype: vegetative growth: decreased (thiamine(1+))
Parent terms: is a vegetative growth: decreased
